Organism: Homo sapiens
Source: Gene Ontology annotations
Aspect: biological process
Evidence codes: IEA electronic annotation

Genes annotated directly (2):
- GPD1: involved in, IEA
- GPD1L: involved in, IEA

GO term: glycerol-3-phosphate catabolic process
The chemical reactions and pathways resulting in the breakdown of glycerol-3-phosphate, a phosphoric monoester of glycerol.
Identifier: GO:0046168
Synonyms: glycerol-3-phosphate breakdown; glycerol-3-phosphate catabolism; glycerol-3-phosphate degradation
Parent terms: is a glycerol-3-phosphate metabolic process; is a organophosphate catabolic process; is a carbohydrate derivative catabolic process
